# BL7901 (POLK)

Organism: Homo sapiens
Source: Harmonizome dataset NURSA Protein Complexes
Set type: protein complex
Association: protein-protein complex associations by identification of protein in complex recovered using IP-MS
Measurement: protein complex by immuno-precipitation followed by mass spectrometry

Genes (152):
PHTF1, GIT1, DDX41, TRIP13, UBQLN4, HSPA6, TUBB7P, DDX5, NCOR1, HSPD1, TJP1, POLK, FNDC3B, RPL10A, ZNF770, SMARCC2, TUBB2A, MTREX, SRRT, XPO4, DDB1, TOP2A, PCBP3, PCBP1, TUBB4B,
HRNR, PRDX6, TARDBP, ACTG1, KIF2C, NLRP1, NUMA1, SHMT1, PPP1CB, DOCK5, MTMR12, RUVBL1, TUBA3E, HSPB1, MRPL13, DSP, UBQLN1, PARP1, ACTG2, SEPTIN2, DDX17, GOLGA3, CENPE, TUBB6, CPLANE2,
EEF1A1, LYZ, TACC3, CAPRIN1, IARS1, SOX13, RACGAP1, ELMO2, RFC4, OTUD4, KHSRP, GEMIN4, EP300, LONP2, PHGDH, ZNF326, RBBP7, HSP90AB1, HNRNPK, TTLL7, MYH9, NPM1, FHL3, MTSS2, RPS8,
HSPA1B, SCYL2, G3BP2, TUBA1C, FLNA, APLP2, SHMT2, KCND2, HSPA8, CKAP5, TPR, CENPF, HIP1R, DOCK1, TUBB, ANXA2, PCBP2, YBX1, TOP2B, HSPA5, STRAP, PSMC3IP, RIF1, HDAC1, XRCC6,
EXOSC9, KANK2, GTF2I, GEMIN5, EIF4A2, LARP7, GIGYF2, EEF1A2, EEF1G, PRPH, DDX21, CCAR1, DSG1, VTA1, JUP, G3BP1, SIN3A, SMN1, MKI67, RUVBL2, DDX39A, DIDO1, TCOF1, RPS4Y2, HSP90AA1,
RAD50, CRBN, ATXN2, SYCP3, DDX20, RFC2, MAD1L1, PBRM1, RPS3, CHMP5, RFC3, DMAP1, HSPA2, GZF1, RAB3IP, VIM, WRNIP1, ADCK5, RAB24, EXOSC4, HNRNPU, LMNA, HCFC1, BRD3, SMARCE1,
PARN, SAMD9
